# Myeloid-derived Suppressor cell:Blood

Organism: Homo sapiens
Source: Enrichr library CellMarker Augmented 2021
Set type: marker genes of a cell type
Resource: http://biocc.hrbmu.edu.cn/CellMarker/

Genes (99):
- WDFY4 (WDFY family member 4)
- MYO1F (myosin IF)
- PTPRC (protein tyrosine phosphatase receptor type C)
- SIGLEC5 (sialic acid binding Ig like lectin 5)
- SLC11A1 (solute carrier family 11 member 1)
- MS4A7 (membrane spanning 4-domains A7)
- ITGB2 (integrin subunit beta 2)
- SIGLEC9 (sialic acid binding Ig like lectin 9)
- ITGAL (integrin subunit alpha L)
- FCGR3A (Fc gamma receptor IIIa)
- SPI1 (Spi-1 proto-oncogene)
- SNX20 (sorting nexin 20)
- CD244 (CD244 molecule)
- NCF1B (neutrophil cytosolic factor 1B (pseudogene))
- PARVG (parvin gamma)
- ARHGAP9 (Rho GTPase activating protein 9)
- AIF1 (allograft inflammatory factor 1)
- CLEC7A (C-type lectin domain containing 7A)
- C1orf162 (chromosome 1 open reading frame 162)
- IL10RA (interleukin 10 receptor subunit alpha)
- LILRA2 (leukocyte immunoglobulin like receptor A2)
- LCP2 (lymphocyte cytosolic protein 2)
- BIN2 (bridging integrator 2)
- PIK3R5 (phosphoinositide-3-kinase regulatory subunit 5)
- TYROBP (transmembrane immune signaling adaptor TYROBP)
- MNDA (myeloid cell nuclear differentiation antigen)
- HCK (HCK proto-oncogene, Src family tyrosine kinase)
- CSF2RB (colony stimulating factor 2 receptor subunit beta)
- NFAM1 (NFAT activating protein with ITAM motif 1)
- NCF1 (neutrophil cytosolic factor 1)
- CYBB (cytochrome b-245 beta chain)
- LRRC25 (leucine rich repeat containing 25)
- PRAM1 (PML-RARA regulated adaptor molecule 1)
- NCF4 (neutrophil cytosolic factor 4)
- MS4A14 (membrane spanning 4-domains A14)
- FGR (FGR proto-oncogene, Src family tyrosine kinase)
- LAIR1 (leukocyte associated immunoglobulin like receptor 1)
- CSF3R (colony stimulating factor 3 receptor)
- RNASE6 (ribonuclease A family member 6)
- GMFG (glia maturation factor gamma)
- HAVCR2 (hepatitis A virus cellular receptor 2)
- ARHGAP30 (Rho GTPase activating protein 30)
- SIGLEC10 (sialic acid binding Ig like lectin 10)
- RASGRP4 (RAS guanyl releasing protein 4)
- CEACAM4 (CEA cell adhesion molecule 4)
- NCKAP1L (NCK associated protein 1 like)
- LY86 (lymphocyte antigen 86)
- LAT2 (linker for activation of T cells family member 2)
- C3AR1 (complement C3a receptor 1)
- CD300LF (CD300 molecule like family member f)
- GAPT (GRB2 binding adaptor protein, transmembrane)
- CD53 (CD53 molecule)
- FGD2 (FYVE, RhoGEF and PH domain containing 2)
- SASH3 (SAM and SH3 domain containing 3)
- RGS18 (regulator of G protein signaling 18)
- APOBR (apolipoprotein B receptor)
- NCF2 (neutrophil cytosolic factor 2)
- CYTH4 (cytohesin 4)
- PILRA (paired immunoglobin like type 2 receptor alpha)
- FCGR2C (Fc gamma receptor IIc (gene/pseudogene))
- CD300C (CD300c molecule)
- SIGLEC14 (sialic acid binding Ig like lectin 14)
- C11orf21 (chromosome 11 open reading frame 21)
- ITGAM (integrin subunit alpha M)
- CLEC12A (C-type lectin domain family 12 member A)
- HK3 (hexokinase 3)
- IGSF6 (immunoglobulin superfamily member 6)
- BTK (Bruton tyrosine kinase)
- FCGR2A (Fc gamma receptor IIa)
- SIGLEC7 (sialic acid binding Ig like lectin 7)
- CCR1 (C-C motif chemokine receptor 1)
- CD33 (CD33 molecule)
- LILRB1 (leukocyte immunoglobulin like receptor B1)
- CTSS (cathepsin S)
- DOK2 (docking protein 2)
- CD84 (CD84 molecule)
- WAS (WASP actin nucleation promoting factor)
- PLEK (pleckstrin)
- LST1 (leukocyte specific transcript 1)
- CD300LB (CD300 molecule like family member b)
- FCGR2B (Fc gamma receptor IIb)
- NCF1C (neutrophil cytosolic factor 1C (pseudogene))
- LYZ (lysozyme)
- JAML (junction adhesion molecule like)
- PIK3R6 (phosphoinositide-3-kinase regulatory subunit 6)
- CD300A (CD300a molecule)
- AOAH (acyloxyacyl hydrolase)
- CCR2 (C-C motif chemokine receptor 2)
- MPEG1 (macrophage expressed 1)
- FCER1G (Fc epsilon receptor Ig)
- LILRB2 (leukocyte immunoglobulin like receptor B2)
- CD86 (CD86 molecule)
- LILRA1 (leukocyte immunoglobulin like receptor A1)
- TIPE2 (TNF alpha induced protein 8 like 2)
- TBXAS1 (thromboxane A synthase 1)
- DPEP2 (dipeptidase 2)
- TLR8 (toll like receptor 8)
- ITGAX (integrin subunit alpha X)
- LAPTM5 (lysosomal protein transmembrane 5)
